Organism: Homo sapiens
Source: CellMarker 2.0
Tissue: Intestine
Condition: normal

Marker genes (20):
- CCR7 (C-C motif chemokine receptor 7): reported as CD197; company (PMID )
- CD1A (CD1a molecule): company (PMID )
- CD1B (CD1b molecule): company (PMID )
- CD1C (CD1c molecule): company (PMID )
- CD207 (CD207 molecule): company (PMID )
- CD209 (CD209 molecule): company (PMID )
- CD4 (CD4 molecule): company (PMID )
- CD40 (CD40 molecule): company (PMID )
- CD80 (CD80 molecule): company (PMID )
- CD83 (CD83 molecule): company (PMID )
- CD86 (CD86 molecule): company (PMID )
- F4/80: company (PMID )
- HLA-DR: company (PMID )
- ITGA4 (integrin subunit alpha 4): company (PMID )
- ITGAM (integrin subunit alpha M): company (PMID )
- ITGAX (integrin subunit alpha X): company (PMID )
- LY75 (lymphocyte antigen 75): reported as CD205; company (PMID )
- MHC Class II: company (PMID )
- NRP1 (neuropilin 1): reported as CD304; company (PMID )
- PDCD1LG2 (programmed cell death 1 ligand 2): reported as CD273; company (PMID )

Cell type: Myeloid dendritic cell, Intestine
Cell Ontology: CL:0000782
